# Abdominal distention

Organism: Homo sapiens
Source: Human Phenotype Ontology gene annotations

Distention of the abdomen.

Genes with this phenotype in their diseases (135):
- BRCA1 (BRCA1 DNA repair associated): Primary peritoneal carcinoma (ORPHA:168829, very frequent)
- NKX2-1 (NK2 homeobox 1): Athyreosis (ORPHA:95713, very frequent)
- ITGA6 (integrin subunit alpha 6): Junctional epidermolysis bullosa with pyloric atresia (ORPHA:79403, very frequent)
- RRM2B (ribonucleotide reductase regulatory TP53 inducible subunit M2B): Mitochondrial neurogastrointestinal encephalomyopathy (ORPHA:298, very frequent)
- TREH (trehalase): Trehalase deficiency (ORPHA:103909, occasional)
- SPTB (spectrin beta, erythrocytic): Hereditary spherocytosis (ORPHA:822, very rare)
- SPP1 (secreted phosphoprotein 1): Pediatric systemic lupus erythematosus (ORPHA:93552, occasional)
- FREM2 (FRAS1 related extracellular matrix 2): Fraser syndrome 2 (OMIM:617666)
- COL2A1 (collagen type II alpha 1 chain): Platyspondylic dysplasia, Torrance type (ORPHA:85166, very frequent)
- SLC26A2 (solute carrier family 26 member 2): achondrogenesis type IB (OMIM:600972)
- MYCN (MYCN proto-oncogene, bHLH transcription factor): Neuroblastoma (ORPHA:635, frequent)
- LIPA (lipase A, lysosomal acid type): Wolman disease (OMIM:620151, 1/1); Wolman disease (ORPHA:75233, very frequent)
- ITGB4 (integrin subunit beta 4): Epidermolysis bullosa simplex with pyloric atresia (ORPHA:158684, frequent); Junctional epidermolysis bullosa with pyloric atresia (ORPHA:79403, very frequent)
- TTC7A (tetratricopeptide repeat domain 7A): Combined immunodeficiency-multiple intestinal atresia (ORPHA:436252, frequent)
- SLC2A2 (solute carrier family 2 member 2): glycogen storage disease due to GLUT2 deficiency (OMIM:227810); Fanconi-Bickel syndrome (ORPHA:2088, frequent)
- ARSA (arylsulfatase A): Metachromatic leukodystrophy, adult form (ORPHA:309271, occasional); Metachromatic leukodystrophy, juvenile form (ORPHA:309263, occasional); Metachromatic leukodystrophy, late infantile form (ORPHA:309256, occasional)
- CLMP (CXADR like cell adhesion molecule): congenital short bowel syndrome, autosomal recessive (OMIM:615237, 1/1)
- TXNDC15 (thioredoxin domain containing 15): meckel syndrome 14 (OMIM:619879, 1/1)
- PLD4 (phospholipase D family member 4): Systemic Lupus Erythematosus 18 (OMIM:621369, 1/1)
- NRTN (neurturin): Hirschsprung disease (ORPHA:388, frequent)
- SLC2A1 (solute carrier family 2 member 1): Alternating hemiplegia of childhood (ORPHA:2131, frequent)
- IRAK1 (interleukin 1 receptor associated kinase 1): Pediatric systemic lupus erythematosus (ORPHA:93552, occasional)
- PLEC (plectin): Epidermolysis bullosa simplex with pyloric atresia (ORPHA:158684, frequent)
- LIG3 (DNA ligase 3): Mitochondrial neurogastrointestinal encephalomyopathy (ORPHA:298, very frequent)
- PYGL (glycogen phosphorylase L): Glycogen storage disease due to liver glycogen phosphorylase deficiency (ORPHA:369, occasional)
- ERBB2 (erb-b2 receptor tyrosine kinase 2): Hirschsprung disease (ORPHA:388, frequent)
- SREBF1 (sterol regulatory element binding transcription factor 1): Hirschsprung disease (ORPHA:388, frequent)
- TNPO3 (transportin 3): Primary biliary cholangitis (ORPHA:186, occasional)
- MYO5B (myosin VB): Microvillus inclusion disease (ORPHA:2290, frequent)
- IPO8 (importin 8): VISS syndrome (OMIM:619472, 1/9)
- EPCAM (epithelial cell adhesion molecule): Congenital tufting enteropathy (ORPHA:92050, frequent)
- MNX1 (motor neuron and pancreas homeobox 1): Currarino syndrome (ORPHA:1552, frequent); Currarino triad (OMIM:176450)
- MPV17 (mitochondrial inner membrane protein MPV17): mitochondrial DNA depletion syndrome 6 (hepatocerebral type) (OMIM:256810, 2/7)
- SPIB (Spi-B transcription factor): Primary biliary cholangitis (ORPHA:186, occasional)
- HMBS (hydroxymethylbilane synthase): Acute intermittent porphyria (ORPHA:79276, occasional)
- ALDOB (aldolase, fructose-bisphosphate B): Hereditary fructose intolerance (ORPHA:469, occasional)
- MESP2 (mesoderm posterior bHLH transcription factor 2): spondylocostal dysostosis 1, autosomal recessive (OMIM:277300)
- FLNA (filamin A): intestinal pseudoobstruction, neuronal, chronic idiopathic, X-linked (OMIM:300048)
- DYNC2I2 (dynein 2 intermediate chain 2): Short rib-polydactyly syndrome, Verma-Naumoff type (ORPHA:93271, very frequent)
- LMO1 (LIM domain only 1): Neuroblastoma (ORPHA:635, frequent)
- RET (ret proto-oncogene): Hirschsprung disease (ORPHA:388, frequent); Hirschsprung disease, susceptibility to, 1 (OMIM:142623)
- SPINT2 (serine peptidase inhibitor, Kunitz type 2): congenital secretory sodium diarrhea 3 (OMIM:270420)
- PSAP (prosaposin): Metachromatic leukodystrophy, adult form (ORPHA:309271, occasional); Metachromatic leukodystrophy, juvenile form (ORPHA:309263, occasional); Metachromatic leukodystrophy, late infantile form (ORPHA:309256, occasional)
- ERBB3 (erb-b2 receptor tyrosine kinase 3): Hirschsprung disease (ORPHA:388, frequent)
- FOXE1 (forkhead box E1): Athyreosis (ORPHA:95713, very frequent)
- TYMP (thymidine phosphorylase): Mitochondrial neurogastrointestinal encephalomyopathy (ORPHA:298, very frequent)
- ABCD1 (ATP binding cassette subfamily D member 1): Hirschsprung disease (ORPHA:388, frequent)
- TNFSF15 (TNF superfamily member 15): Primary biliary cholangitis (ORPHA:186, occasional)
- SCN2A (sodium voltage-gated channel alpha subunit 2): Alternating hemiplegia of childhood (ORPHA:2131, frequent)
- AGR2 (anterior gradient 2, protein disulphide isomerase family member): respiratory infections, recurrent, and failure to thrive with or without diarrhea (OMIM:620233, 1/13)
- RHOBTB2 (Rho related BTB domain containing 2): Alternating hemiplegia of childhood (ORPHA:2131, frequent)
- TCTN2 (tectonic family member 2): Meckel syndrome 8 (OMIM:613885, 2/5)
- MYLK (myosin light chain kinase): Megacystis-microcolon-intestinal hypoperistalsis syndrome (ORPHA:2241, very frequent)
- SAR1B (secretion associated Ras related GTPase 1B): Chylomicron retention disease (ORPHA:71, frequent)
- IL12A (interleukin 12A): Primary biliary cholangitis (ORPHA:186, occasional)
- PIGA (phosphatidylinositol glycan anchor biosynthesis class A): multiple congenital anomalies-hypotonia-seizures syndrome 2 (OMIM:300868, 1/1)
- DYNC2H1 (dynein cytoplasmic 2 heavy chain 1): Short rib-polydactyly syndrome, Verma-Naumoff type (ORPHA:93271, very frequent)
- IL12RB1 (interleukin 12 receptor subunit beta 1): Primary biliary cholangitis (ORPHA:186, occasional)
- SLC5A1 (solute carrier family 5 member 1): Glucose-galactose malabsorption (ORPHA:35710, frequent); glucose-galactose malabsorption (OMIM:606824)
- EPHB4 (EPH receptor B4): lymphatic malformation 7 (OMIM:617300)
- ACTG2 (actin gamma 2, smooth muscle): Familial visceral myopathy (ORPHA:2604, frequent); Megacystis-microcolon-intestinal hypoperistalsis syndrome (ORPHA:2241, very frequent); visceral myopathy 1 (OMIM:155310, 1/6)
- KRT18 (keratin 18): cirrhosis, familial (OMIM:215600)
- PHOX2B (paired like homeobox 2B): Neuroblastoma (ORPHA:635, frequent)
- HACE1 (HECT domain and ankyrin repeat containing E3 ubiquitin protein ligase 1): Neuroblastoma (ORPHA:635, frequent)
- TSHR (thyroid stimulating hormone receptor): Thyroid hypoplasia (ORPHA:95720, very frequent); Athyreosis (ORPHA:95713, very frequent)
- NPHS1 (NPHS1 adhesion molecule, nephrin): congenital nephrotic syndrome, Finnish type (OMIM:256300)
- ATP1A3 (ATPase Na+/K+ transporting subunit alpha 3): Alternating hemiplegia of childhood (ORPHA:2131, frequent)
- SLC1A3 (solute carrier family 1 member 3): Alternating hemiplegia of childhood (ORPHA:2131, frequent)
- SEMA3D (semaphorin 3D): Hirschsprung disease (ORPHA:388, frequent)
- SMPD1 (sphingomyelin phosphodiesterase 1): Infantile neurovisceral acid sphingomyelinase deficiency (ORPHA:77292, occasional); Chronic neurovisceral acid sphingomyelinase deficiency (ORPHA:618891, frequent)
- MYL9 (myosin light chain 9): megacystis-microcolon-intestinal hypoperistalsis syndrome 4 (OMIM:619365, 1/1)
- EDNRB (endothelin receptor type B): Hirschsprung disease (ORPHA:388, frequent)
- NKX2-5 (NK2 homeobox 5): Athyreosis (ORPHA:95713, very frequent); Thyroid ectopia (ORPHA:95712, very frequent)
- PI4KA (phosphatidylinositol 4-kinase alpha): Combined immunodeficiency-multiple intestinal atresia (ORPHA:436252, frequent)
- SMO (smoothened, frizzled class receptor): Hirschsprung disease (ORPHA:388, frequent)
- TFAM (transcription factor A, mitochondrial): mitochondrial DNA depletion syndrome 15 (hepatocerebral type) (OMIM:617156, 1/2)
- ATP7B (ATPase copper transporting beta): Wilson disease (OMIM:277900, 1/1)
- ALK (ALK receptor tyrosine kinase): Neuroblastoma (ORPHA:635, frequent)
- POLG2 (DNA polymerase gamma 2, accessory subunit): mitochondrial DNA depletion syndrome 16 (hepatic type) (OMIM:618528, 1/1)
- STX3 (syntaxin 3): Microvillus inclusion disease (ORPHA:2290, frequent); diarrhea 12, with microvillus atrophy (OMIM:619445, 1/1)
- SPTA1 (spectrin alpha, erythrocytic 1): Hereditary spherocytosis (ORPHA:822, very rare)
- SLC26A3 (solute carrier family 26 member 3): congenital secretory chloride diarrhea 1 (OMIM:214700)
- STAT4 (signal transducer and activator of transcription 4): Pediatric systemic lupus erythematosus (ORPHA:93552, occasional)
- SI (sucrase-isomaltase): Congenital sucrase-isomaltase deficiency (ORPHA:35122, occasional)
- COX11 (cytochrome c oxidase copper chaperone COX11): mitochondrial complex IV deficiency, nuclear type 23 (OMIM:620275, 1/2)
- POLG (DNA polymerase gamma, catalytic subunit): Mitochondrial neurogastrointestinal encephalomyopathy (ORPHA:298, very frequent); mitochondrial DNA depletion syndrome 4b (OMIM:613662)
- FOCAD (focadhesin): liver disease, severe congenital (OMIM:619991, 11/14)
- HLA-DQB1 (major histocompatibility complex, class II, DQ beta 1): celiac disease (OMIM:212750)
- LMOD1 (leiomodin 1): megacystis-microcolon-intestinal hypoperistalsis syndrome 3 (OMIM:619362, 1/1); Megacystis-microcolon-intestinal hypoperistalsis syndrome (ORPHA:2241, very frequent)
- SEMA3C (semaphorin 3C): Hirschsprung disease (ORPHA:388, frequent)
- ANO1 (anoctamin 1): intestinal dysmotility syndrome (OMIM:620045, 1/2)
- LIN28B (lin-28 RNA binding posttranscriptional regulator B): Neuroblastoma (ORPHA:635, frequent)
- EDN3 (endothelin 3): Hirschsprung disease (ORPHA:388, frequent)
- IFT56 (intraflagellar transport 56): biliary, renal, neurologic, and skeletal syndrome (OMIM:619534, 1/6)
- IFT80 (intraflagellar transport 80): Short rib-polydactyly syndrome, Verma-Naumoff type (ORPHA:93271, very frequent)
- SEC63 (SEC63 protein translocation regulator): Isolated polycystic liver disease (ORPHA:2924, very frequent)
- C2orf69 (chromosome 2 open reading frame 69): combined oxidative phosphorylation deficiency 53 (OMIM:619423, 4/8)
- ANK1 (ankyrin 1): Hereditary spherocytosis (ORPHA:822, very rare)
- POU2AF1 (POU class 2 homeobox associating factor 1): Primary biliary cholangitis (ORPHA:186, occasional)
- INSR (insulin receptor): Donohue syndrome (OMIM:246200, 1/3); Donohue syndrome (ORPHA:508, frequent)
- MMEL1 (membrane metalloendopeptidase like 1): Primary biliary cholangitis (ORPHA:186, occasional)
- FLI1 (Fli-1 proto-oncogene, ETS transcription factor): Peripheral primitive neuroectodermal tumor (ORPHA:370348, occasional)
- CACNA1A (calcium voltage-gated channel subunit alpha1 A): Alternating hemiplegia of childhood (ORPHA:2131, frequent)
- DLL3 (delta like canonical Notch ligand 3): spondylocostal dysostosis 1, autosomal recessive (OMIM:277300)
- DYM (dymeclin): Dyggve-Melchior-Clausen disease (OMIM:223800, 1/2)
- MYH11 (myosin heavy chain 11): megacystis-microcolon-intestinal hypoperistalsis syndrome 2 (OMIM:619351, 1/1); Megacystis-microcolon-intestinal hypoperistalsis syndrome (ORPHA:2241, very frequent)
- HLA-DQA1 (major histocompatibility complex, class II, DQ alpha 1): celiac disease (OMIM:212750)
- ATP1A2 (ATPase Na+/K+ transporting subunit alpha 2): Alternating hemiplegia of childhood (ORPHA:2131, frequent)
- SLC9A3 (solute carrier family 9 member A3): congenital secretory sodium diarrhea 8 (OMIM:616868, 7/7)
- TRMU (tRNA mitochondrial 2-thiouridylase): acute infantile liver failure due to synthesis defect of mtDNA-encoded proteins (OMIM:613070, 13/13)
- SMARCAL1 (SNF2 related chromatin remodeling annealing helicase 1): Schimke immuno-osseous dysplasia (ORPHA:1830, frequent)
- SAT1 (spermidine/spermine N1-acetyltransferase 1): Pediatric systemic lupus erythematosus (ORPHA:93552, occasional)
- LRP5 (LDL receptor related protein 5): Isolated polycystic liver disease (ORPHA:2924, very frequent)
- SLC4A1 (solute carrier family 4 member 1 (Diego blood group)): Hereditary spherocytosis (ORPHA:822, very rare)
- ECE1 (endothelin converting enzyme 1): Hirschsprung disease (ORPHA:388, frequent)
- CHD8 (chromodomain helicase DNA binding protein 8): intellectual developmental disorder with autism and macrocephaly (OMIM:615032, 1/16)
- EPB42 (erythrocyte membrane protein band 4.2): Hereditary spherocytosis (ORPHA:822, very rare)
- IRF5 (interferon regulatory factor 5): Primary biliary cholangitis (ORPHA:186, occasional)
- DHCR7 (7-dehydrocholesterol reductase): Smith-Lemli-Opitz syndrome (OMIM:270400, 1/1)
- ALG8 (ALG8 alpha-1,3-glucosyltransferase): ALG8-congenital disorder of glycosylation (OMIM:608104, 1/3); Isolated polycystic liver disease (ORPHA:2924, very frequent)
- TRIP11 (thyroid hormone receptor interactor 11): Achondrogenesis type 1A (ORPHA:93299, very frequent)
- EWSR1 (EWS RNA binding protein 1): Desmoplastic small round cell tumor (ORPHA:83469, very frequent)
- GDNF (glial cell derived neurotrophic factor): Hirschsprung disease (ORPHA:388, frequent)
- MT-TL2 (mitochondrially encoded tRNA leucine 2 (CUN)): Alternating hemiplegia of childhood (ORPHA:2131, frequent)
- ALAD (aminolevulinate dehydratase): Porphyria due to ALA dehydratase deficiency (ORPHA:100924, occasional)
- PAX8 (paired box 8): hypothyroidism, congenital, nongoitrous, 2 (OMIM:218700); Thyroid hypoplasia (ORPHA:95720, very frequent); Athyreosis (ORPHA:95713, very frequent); 1 more
- ATP7A (ATPase copper transporting alpha): Hirschsprung disease (ORPHA:388, frequent)
- WT1 (WT1 transcription factor): Desmoplastic small round cell tumor (ORPHA:83469, very frequent)
- DDRGK1 (DDRGK domain containing 1): spondyloepimetaphyseal dysplasia, Shohat type (OMIM:602557); Spondyloepimetaphyseal dysplasia, Shohat type (ORPHA:93352, occasional)
- WDR35 (WD repeat domain 35): Short rib-polydactyly syndrome, Verma-Naumoff type (ORPHA:93271, very frequent)
- FSHR (follicle stimulating hormone receptor): Ovarian hyperstimulation syndrome (ORPHA:64739, very frequent)
- DYNC2I1 (dynein 2 intermediate chain 1): Short rib-polydactyly syndrome, Verma-Naumoff type (ORPHA:93271, very frequent)
- ZEB2 (zinc finger E-box binding homeobox 2): Mowat-Wilson syndrome (OMIM:235730)
- SLC26A4 (solute carrier family 26 member 4): Thyroid hypoplasia (ORPHA:95720, very frequent); Athyreosis (ORPHA:95713, very frequent)
- PRKCSH (PRKCSH beta subunit of glucosidase II): polycystic liver disease 1 (OMIM:174050); Isolated polycystic liver disease (ORPHA:2924, very frequent)

Further genes annotated to more specific terms (39):
- CYP27B1 (cytochrome P450 family 27 subfamily B member 1)
- IFT52 (intraflagellar transport 52)
- CYP2R1 (cytochrome P450 family 2 subfamily R member 1)
- SMCHD1 (structural maintenance of chromosomes flexible hinge domain containing 1)
- FRG1 (FSHD region gene 1)
- VDR (vitamin D receptor)
- FGFR3 (fibroblast growth factor receptor 3)
- DUX4L1 (double homeobox 4 like 1 (pseudogene))
- FBN1 (fibrillin 1)
- PTH1R (parathyroid hormone 1 receptor)
- IDUA (alpha-L-iduronidase)
- KIAA0753 (KIAA0753)
- NKX3-2 (NK3 homeobox 2)
- IFT140 (intraflagellar transport 140)
- G6PC1 (glucose-6-phosphatase catalytic subunit 1)
- COL11A1 (collagen type XI alpha 1 chain)
- KAT6A (lysine acetyltransferase 6A)
- IFT122 (intraflagellar transport 122)
- DUX4 (double homeobox 4)
- INPPL1 (inositol polyphosphate phosphatase like 1)
- GNE (glucosamine (UDP-N-acetyl)-2-epimerase/N-acetylmannosamine kinase)
- GNPTAB (N-acetylglucosamine-1-phosphate transferase subunits alpha and beta)
- FLNB (filamin B)
- DLK1 (delta like non-canonical Notch ligand 1)
- GNPNAT1 (glucosamine-phosphate N-acetyltransferase 1)
- SLC35D1 (solute carrier family 35 member D1)
- DNMT3B (DNA methyltransferase 3 beta)
- SLC37A4 (solute carrier family 37 member 4)
- LBR (lamin B receptor)
- MEG3 (maternally expressed 3)
- RTL1 (retrotransposon Gag like 1)
- DICER1 (dicer 1, ribonuclease III)
- GBA1 (glucosylceramidase beta 1)
- BMPER (BMP binding endothelial regulator)
- PSMB8 (proteasome 20S subunit beta 8)
- GUSB (glucuronidase beta)
- MTOR (mechanistic target of rapamycin kinase)
- PSAT1 (phosphoserine aminotransferase 1)
- COL11A2 (collagen type XI alpha 2 chain)

Identifier: HP:0003270
Synonyms: Abdominal bloating; Abdominal distension; Abdominal swelling; Belly bloating; Bloating; Distended abdomen
Parent terms: is a Abdominal symptom
Child terms with annotated genes: Protuberant abdomen (49)
